# abnormal microtubule cytoskeleton morphology during mating

Organism: Schizosaccharomyces pombe
Source: PomBase single-locus phenotype annotations

A physical cellular phenotype in which the size, shape, or structure of the microtubule cytoskeleton is abnormal during conjugation with cellular fusion.

Genes whose perturbation gives this phenotype (1):
- mal3 (microtubule-binding protein Mal3): mal3delta (deletion, microscopy) PMID:23755176

Identifier: FYPO:0003065
Synonyms: abnormal microtubule cytoskeleton morphology during conjugation with cellular fusion
Parent terms: is a abnormal microtubule cytoskeleton morphology
